# protein C inhibitor-coagulation factor Xa complex

Organism: Rattus norvegicus
Source: Gene Ontology annotations
Aspect: cellular component
Evidence codes: ISO sequence orthology

A heterodimeric protein complex that contains protein C inhibitor (SERPINA5) and coagulation factor Xa (F10); formation of the complex inhibits the serine protease activity of coagulation factor Xa.

Genes annotated directly (1):
- Serpina5 (serpin family A member 5): part of, ISO

Identifier: GO:0097182
Synonyms: PCI-coagulation factor Xa complex; plasma serine protease inhibitor-coagulation factor Xa complex; serpin A5-coagulation factor Xa complex; SERPINA5-coagulation factor Xa complex
Parent terms: is a serine protease inhibitor complex
